Organism: Caenorhabditis elegans
Source: TargetScan Worm 6.2
Method: predicted from conserved seed matches in 3' UTRs; 8mer sites are usually the strongest, then 7mer-m8 and 7mer-A1

Predicted targets with a conserved site (403):
sbsp-1, got-2.2, gcn-2, mlt-8, kbrl-1, pat-12, peptidase, nssp-5, tent-5, F59A3.5, hda-4, erg-28, ced-3, vha-5, zipt-3, sec-15, lec-12, vps-13A, lmd-1, cey-1, rps-29, catp-8, B0410.3, bmy-1, amt-4,
mcm-7, pgp-3, bath-42, cls-2, Y10G11A.1, protease, sym-2, gly-3, bus-19, eif-2A, aho-3, arp-1, spcs-3, R02F11.3, mct-6, adt-1, dmd-6, T23F2.5, flcn-1, dnj-2, fkb-1, igeg-2, rgs-5, tag-278, glit-1,
ensa-1, F44A2.3, srr-4, Y92H12A.2, golg-2, mca-3, trpp-9, panl-3, unc-40, mrck-1, sqv-7, T09B9.4, ceh-18, lipase, inx-10, cblc-1, dct-1, npr-36, T24H10.4, nos-3, rga-9, yop-1, hmp-1, flp-3, nas-25,
F09B9.4, gap-2, nxnr-1, T01B6.1, T27F6.7, gap-1, abl-1, tpa-1, mbk-2, ark-1, nlp-57, C50H2.13, ZK632.4, K09E2.3, dlc-1, deb-1, ser-7, saps-1, K10C3.4, slc-25A37, C06B8.7, Y25C1A.7, gck-2, F35H12.6, dgn-1,
dnc-2, col-186, K07H8.2, cct-4, catp-7, tbc-12, fkh-2, asparaginase, unc-129, nra-1, hmbx-1, D2023.1, wdr-23, unc-73, W08F4.3, M60.7, K04G2.9, rab-14, inpp-4B, bet-2, H01A20.2, goa-1, csnk-1, alh-9, mel-11,
dnj-24, zip-10, mrp-1, smoc-1, pros-1, exc-4, tps-1, aps-2, wshc-5, F59C12.3, pdxk-1, pept-3, C50F4.9, kcc-1, tag-296, rfip-1, cfi-1, maco-1, R11H6.2, wdfy-3, icl-1, F42G4.5, hil-1, rsbp-1, elt-3,
tbc-1, nsy-7, osm-8, K08E7.6, ser-5, alh-6, F41H10.4, F08G12.3, tba-1, gpla-1, flap-1, ifb-1, M05D6.2, nlp-59, dnj-8, rskd-1, lys-3, gcl-1, mtm-6, adss-1, swt-3, abts-1, cnep-1, ehs-1, spcs-1,
asd-1, pccb-1, tmed-1, nhr-34, ufm-1, C34D4.4, F23H12.5, lin-26, tbc-9, rab-8, rfk-1, ncx-3, F47B7.2, dpy-23, ifet-1, C34B4.2, C14A4.12, elf-1, fcho-1, F09C8.2, M01F1.4, clh-3, iff-1, F55A11.1, C25B8.8,
imp-2, C03A3.3, C15C8.4, txdc-12.2, hrpl-1, ftn-2, ZC155.4, C03B1.13, ain-1, dpsm-1, ZK154.6, gna-1, B0252.3, sca-1, W05F2.4, F10E9.12, Y48G1C.11, sto-2, zipt-11, fzr-1, K11H3.5, lit-1, men-1, fozi-1, mics-1,
F23F12.3, tatn-1, unc-115, let-2, dpy-18, vps-33.2, mars-1, M60.4, F55C10.5, ugt-44, cbd-1, nhr-69, cpt-1, abts-4, phka-1, Y87G2A.18, aakg-5, eif-3.L, gex-3, F53B1.2, nkcc-1, nish-1, mbl-1, gtap-1, C09D4.1,
pnc-1, B0001.4, ubr-1, F13H8.11, cap-2, B0403.3, rfgp-2, rbc-2, ZC328.3, cyy-1, npp-16, glt-1, nhr-43, C46F11.5, aipl-1, ani-2, F22F7.7, dao-4, pnk-1, F13B12.2, unc-33, grp-1, apa-2, smf-1, lbp-4,
F56C9.8, clpp-1, asd-2, ret-1, tbc-2, aqp-3, dpff-1, clhm-1, tbc-17, kqt-3, Y53G8B.2, ksr-2, jamp-1, ngat-1, ced-7, cnt-1, Y105E8A.11, Y73B6BL.31, pan-1, ZK813.4, R12E2.11, ptc-1, amidase, H14A12.3, pkc-3,
F42H10.6, eat-16, T05C1.3, mig-39, nfi-1, crh-2, rop-1, ahcy-1, rme-1, R186.3, sec-31, rlbp-1, trx-3, sax-2, C05D12.1, txt-19, unk-1, aqp-7, sra-10, nap-1, mig-6, npr-40, pdpr-1, bicd-1, frpr-21,
hpo-35, srv-1, C47D12.2, ZC374.2, M01A8.1, C56G2.15, let-23, ftt-2, ima-3, srgp-1, sys-1, K11D12.6, cra-1, F13D11.4, idhg-1, F32E10.8, pges-2, plc-1, ntl-4, R02D5.1, tbx-2, D2024.5, rab-6.2, lron-10, C45B2.6,
ins-1, T27A10.6, arrd-25, bam-2, cct-7, T23B3.2, lfe-2, aex-2, ubc-8, tlf-1, acs-16, ntfc-1, egl-13, gon-1, blmp-1, nhr-14, aex-6, Y106G6H.1, T23F4.2, W03G1.5, gpc-2, ric-4, nhx-4, tag-321, C46C2.2,
rab-3, smap-1, aka-1, F40A3.2, K08F8.7, hsp-6, Y92H12BM.1, inx-7, bris-1, unc-7, slc-17.1, ced-5, M60.6, F49C12.12, unc-87, itsn-1, irx-1, pqn-72, slcf-1, rap-1, glc-3, clk-2, Y64G10A.7, git-1, txdc-9,
hsp-25, cap-1, uig-1

microRNA family (representative): cel-miR-60-3p
